Organism: Mus musculus
Source: Alliance of Genome Resources disease annotations
Evidence codes: IEA electronic annotation

Associated genes (1):
- Cox15 (cytochrome c oxidase assembly protein 15): implicated via orthology, IEA based on COX15 (Hsa), COX15 (Sce)

Disease: mitochondrial complex IV deficiency nuclear type 6
A COX deficiency, infantile mitochondrial myopathy that has material basis in compound heterozygous mutation in the COX15 gene on chromosome 10q24.
Identifier: DOID:0080358
Synonyms: CEMCOX2; COX15-RELATED CONDITION; fatal infantile cardioencephalomyopathy due to cytochrome c oxidase deficiency 2; MC4DN6
Parent terms: is a COX deficiency, infantile mitochondrial myopathy; is a autosomal recessive disease
